Relations of Homo sapiens RING1 in MSigDB transcription factor motif sets, through Pathway Commons

RING1 has its expression controlled by ATF2; ATF3; CREB1; E4F1; ELK1; GABPA; GABPB2; MYOG; PAX4; SP1; TCF3.